Organism: Homo sapiens
Source: Probes & Drugs

Targets (6):
- ALDH1A1 (aldehyde dehydrogenase 1 family member A1): biochemical pActivity 4.9
- ALOX15 (arachidonate 15-lipoxygenase): biochemical pActivity 4.5
- FFP: biochemical pActivity 4.35
- HSD17B10 (hydroxysteroid 17-beta dehydrogenase 10): biochemical pActivity 4.4
- LEF: biochemical pActivity 4.6
- TDP1 (tyrosyl-DNA phosphodiesterase 1): biochemical pActivity 4.4

Compound: IODOFORM
